GO term: snRNA-activating protein complex
Species: Xenopus tropicalis
Database: Gene Ontology annotations
Description: A protein complex that recognizes the proximal sequence element of RNA polymerase II and III snRNA promoters.
Identifier: GO:0019185
Synonyms: SNAPc
Parent terms: is a transcription regulator complex
Aspect: cellular component
Evidence codes: IBA biological aspect of ancestor

Genes annotated directly (3):
- snapc1 (small nuclear RNA activating complex polypeptide 1): part of, IBA
- snapc4 (small nuclear RNA activating complex polypeptide 4): part of, IBA
- snapc3 (small nuclear RNA activating complex polypeptide 3): part of, IBA
